mmu-miR-5624-3p
Mus musculus, DIANA-TarBase v9

Targets supported by HITS-CLIP (3):
Rnft1, C1galt1, Mier2
